Organism: Homo sapiens
Source: ChEA3 tissue library, hematopoietic
Content: genes co-expressed with the factor in samples of this tissue

Co-expressed genes (300):
RP11-384L8.2, COL11A2P1, FAM8A6P, RP11-212D3.2, RASL10A, FAM3D, CTA-313A17.2, CPM, FUT9, TRGV5, NEK5, SVOP, TMPRSS3, RP11-229P13.2, RP11-767L7.1, PLA2G4C, KLK10, GPLD1, TCF23, RP11-318C24.1, RPS6P20, CFAP74, MYH7B, HOGA1, AC073065.3,
MOGAT3, RIC1, DACT3, GRM7, GTF2IRD1, SHH, HAMP, DYNLT3P2, RP11-680E19.1, ALDH2, ZNF419, CA5A, KCNK6, PLA2G2C, RIMS2, XKR4, TYRO3, ZNF287, RP1-223H12.5, RPL36P19, CPT1C, SLC23A3, SLIT1, RSPH10B2, FER1L4,
LDB3, AFMID, RPS29P24, TOGARAM2, STRA6, LONRF2, SHLD1, TNNT2, AC092933.4, PKD2L2, SAMD5, OSTCP6, SEC14L6, CA6, CCDC27, PKD1L3, TENM4, TMEM239, XCR1, BCO1, DRAXIN, FBXO27, RFTN2, HMGB3P9, MOBP,
SLC28A2, KCNB1, AC005102.1, GPR83, PDE4C, MORN3, GALNT17, RP11-362F19.2, AC004461.4, ELF5, UBXN2A, RP3-499B10.3, AC090954.5, RSPH10B, RAB29, NFU1P1, SULT2A1, SPATA21, RP11-343H5.4, ADORA3, RP11-15G8.1, TMEM183AP1, ADAM29, TBXA2R, FLJ42102,
PCDHB1, GGT6, DRC3, CYP17A1, P2RX5-TAX1BP3, PPP2CB, BCL2L14, CBX5P1, TMEM130, ZDHHC8BP, RP11-809N15.3, TACC2, RP11-529H22.1, FFAR4, TSLIG3C, PLPP2, TMPRSS11B, RBM22P2, RP11-40F6.1, CAMK2B, HMCN2, ABCB5, AGMAT, HSPA2, PLXNA3,
ADRA1A, A1BG, TTC9B, RP11-532L16.1, AC006386.1, AC012005.1, CHRNB4, HAP1, UPF3AP3, POPDC1, PTGR2, HAVCR2, RP11-503N18.5, AC069542.1, RP11-628J14.1, GHR, METTL2B, USHBP1, NANOG, NPFFR1, CHDH, MTCO1P25, PAQR5, RP1-296G17.3, ARF1P1,
CHST6, RP11-347C12.3, HSBP1P1, MYO15A, SLC30A2, DBET, RP11-526D8.11, NANOS1, SLC29A4, PCDHGA8, KRTAP9-6, IQANK1, AKR1D1, RNF207, SANBR, NANOGP1, GRK7, CDKL5, MAST1, MAPK8IP2, RP11-738O11.13, MTFMT, DIRAS2, SLC60A2, HCAR1,
AL162426.1, LAMP3, AC019109.1, PRKN, RGPD6, DLL4, SLC19A4P, FAM9B, LGI1, BMPR1A, MDS2, C9orf85, OSGEP, KCNA7, TNNI1, PRSS27, RPL21P122, AC018712.2, TIPE1, RP11-529J17.5, AC005042.1, AC006499.9, AC007322.5, AC008622.1, AC008641.1,
AC011380.1, AC012363.1, AC016734.1, AC018902.1, AC022210.1, AC026449.1, AC055866.1, AC069499.1, AC073130.2, AC091304.1, AC098784.1, AC104581.1, AC105009.1, AC126407.1, AL049872.1, AL138751.1, AL158839.1, AL356135.1, AP001888.1, CR759815.1, CR847794.1, CT476828.15, CT476828.7, CT476828.8, CTD-2031P19.4,
GU182354.5, GU182358.3, HCG19P, IGHD1-1, IGHD1-14, IGHD1-20, IGHD1-26, IGHD1-7, IGHD1OR15-1A, IGHD1OR15-1B, IGHD2-21, IGHD4-11, IGHD4-17, IGHD4-23, IGHD4-4, IGHD4OR15-4A, IGHD4OR15-4B, IGHD5-12, IGHD5-18, IGHD5-24, IGHD5-5, IGHD5OR15-5A, IGHD5OR15-5B, IGHD6-13, IGHD6-19,
IGHD6-25, IGHD6-6, IGHD7-27, IGHV1OR16-2, IGHVIII-22-2, KRT18P53, NMTRS-TGA3-1, RP1-66C13.2, RP11-145M9.2, RP11-157B13.10, RP11-23E10.5, RP11-324E6.8, RP11-395E19.5, RP11-432M8.4, RP11-435I10.6, RP11-467N20.8, RP11-552E4.4, RP6-166C19.17, RP6-166C19.18, RP6-166C19.20, RP6-166C19.23, RPL41P5, TRBD1, TRDD1, TRDD2,
TRDD3, TSPY16P, USP9YP22, USP9YP24, WI2-1043J20.1, CTB-147N14.7, FXYD6P3, RP11-17E15.1, RP11-627K11.5, GS1-388B5.8, AC087651.1, IGHVII-62-1, AC063956.1, AC063956.2, TSPY21P, RP11-483E23.12, RP11-536P16.11, CH17-184J24.5, AC087499.8, KRTAP9-11P, CTD-2057D4.2, ZNF483, RP11-507A3.1, CT47A6, RP13-177J6.1

Transcription factor: ZNF366 (zinc finger protein 366)
